# establishment of protein localization to organelle (GO:0072594)

Organism: Saccharomyces cerevisiae
Source: YeastEnrichr library GO Biological Process 2018
Set type: genes annotated to a Gene Ontology biological process

Genes (55):
- ACC1 (acetyl-CoA carboxylase ACC1)
- CMD1 (calmodulin)
- CSE1 (importin-alpha export receptor)
- GPN2 (GTPase GPN2)
- GPN3 (putative signal sequence-binding GTPase GPN3)
- GSP1 (Ran GTPase GSP1)
- GSP2 (Ran GTPase GSP2)
- IWR1 (Iwr1p)
- KAP104 (Kap104p)
- KAP114 (karyopherin KAP114)
- KAP120 (karyopherin KAP120)
- KAP122 (Kap122p)
- KAP123 (karyopherin KAP123)
- KAP95 (karyopherin beta)
- MLP1 (Mlp1p)
- MOG1 (Ran GTPase-binding protein MOG1)
- MTR10 (mRNA transport regulator MTR10)
- MTR2 (Mtr2p)
- NAP1 (histone chaperone NAP1)
- NIC96 (linker nucleoporin NIC96)
- NMD5 (Nmd5p)
- NPA3 (GTPase NPA3)
- NSP1 (FG-nucleoporin NSP1)
- NTF2 (Ran GTPase-binding protein NTF2)
- NUP1 (FG-nucleoporin NUP1)
- NUP100 (FG-nucleoporin NUP100)
- NUP116 (FG-nucleoporin NUP116)
- NUP120 (Nup120p)
- NUP133 (Nup133p)
- NUP145 (nucleocytoplasmic transporter NUP145)
- NUP157 (Nup157p)
- NUP170 (Nup170p)
- NUP188 (Nup188p)
- NUP2 (nucleoporin NUP2)
- NUP49 (FG-nucleoporin NUP49)
- NUP53 (FG-nucleoporin NUP53)
- NUP57 (FG-nucleoporin NUP57)
- NUP82 (linker nucleoporin NUP82)
- NUP84 (Nup84p)
- NUP85 (Nup85p)
- PBS2 (mitogen-activated protein kinase kinase PBS2)
- POM152 (Pom152p)
- POM34 (Pom34p)
- PSE1 (importin PSE1)
- RNA1 (GTPase-activating protein RNA1)
- RTG2 (Rtg2p)
- RTP1 (Rtp1p)
- RTS1 (protein phosphatase 2A regulatory subunit RTS1)
- SEC61 (translocon subunit SEC61)
- SGO1 (Sgo1p)
- SRP1 (karyopherin alpha)
- SXM1 (Sxm1p)
- SYO1 (Syo1p)
- WTM1 (transcriptional modulator)
- YRB1 (Ran GTPase-binding protein YRB1)
